Gonadal dysgenesis
Homo sapiens, Enrichr library Rare Diseases GeneRIF ARCHS4 Predictions

Set type: genes associated with a disease
Resource: https://www.ncbi.nlm.nih.gov/gene/about-generif

Genes (200):
ABCC1, ABL1, ACIN1, AFF4, AGPAT3, AKAP13, ALDH4A1, AMBRA1, ANAPC2, ANKRD52, ANO6, AOX1, ARFGEF2, ARHGAP35, ARHGEF11, ARHGEF12, ASXL1, ATP2A2, ATRN, ATXN1L, ATXN2L, BAG6, BAZ2A, BLTP2, BRPF3,
C3, C4A, C4B, C7, CARM1, CDC42BPB, CEMIP2, CIC, CLUH, CMTR1, CNOT1, CPD, CREBBP, CTDSP2, CTNND1, DAG1, DDX17, DENND5A, DHX38, DIDO1, DLST, DNM2, DOT1L, DVL3, EIF4G1,
EP300, EP400, EPB41L2, EPHX1, ERF, ERGIC1, ESYT2, FBRS, FLNA, FNDC3B, FOSL2, FOXO4, FURIN, GAK, GANAB, GATAD2A, GBF1, GCN1, GNS, GTF3C1, H6PD, HCFC1, HDLBP, HIRA, HNRNPL,
HNRNPUL1, HTT, HUWE1, IGF2R, INPPL1, INTS1, ISY1-RAB43, ITPR2, KDM2A, KDM3B, KDM5C, KHNYN, KIF13A, KIF1C, KMT2B, LAMB2, LENG8, LONP1, LRP1, LRP5, MACF1, MAML1, MAPKAPK2, MCM3AP, MED12,
MED13, MED13L, MFN2, MGAT4B, MINK1, MLEC, MOGS, MOV10, MTOR, MYH9, NCOR2, NDST1, NFE2L1, NID1, NOP9, NOTCH2, NPLOC4, NR5A1, NUCB1, NUMA1, OGDH, OSBP, PACSIN2, PAH, PBX2,
PCNX1, PCNX3, PHRF1, PKD1P1, PLXNB2, POLR2A, POM121, POR, PPP1R12C, PRPF8, PRR12, PRRC2A, PRRC2B, RAPGEF1, REXO1, RIC1, RNF169, RP11-958N24.1, RPTOR, RRBP1, RREB1, SBF1, SBNO2, SCARB1, SEC16A,
SEC16B, SEPTIN9, SERPINA5, SKI, SLC12A4, SLC39A14, SLC4A2, SMG1, SMG5, SNX33, SP1, SPTBN1, SRCAP, SRRM2, STRN, SULT2A1, SUPT6H, SYMPK, TAOK2, TBC1D2B, TCF20, TEP1, TGOLN2, TJP2, TLN1,
TMEM127, TMEM131, TMEM63B, TNS1, TPCN1, TRAPPC10, TRIO, TRIP12, TRRAP, UBP1, UBR4, UGGT1, UPF1, USP19, USP24, UTRN, VPS13D, WDR81, WDTC1, WNK1, ZC3H7B, ZDHHC5, ZFYVE26, ZNF592, ZSWIM8
